Organism: Mus musculus
Source: MSigDB 2026.2.Mm, Mammalian Phenotype Ontology

Members (20):
- Adamts1 (ADAM metallopeptidase with thrombospondin type 1 motif 1)
- Adcy6 (adenylate cyclase 6)
- Akr1b1 (aldo-keto reductase family 1 member B)
- Clcn2 (chloride channel, voltage-sensitive 2)
- Clcnkb (chloride channel, voltage-sensitive Kb)
- Cldn4 (claudin 4)
- Cldn7 (claudin 7)
- Kcnk5 (potassium channel, subfamily K, member 5)
- Mmut (methylmalonyl-Coenzyme A mutase)
- Slc12a3 (solute carrier family 12, member 3)
- Slc4a11 (solute carrier family 4, sodium bicarbonate transporter-like, member 11)
- Slc5a2 (solute carrier family 5 (sodium/glucose cotransporter), member 2)
- Spp1 (secreted phosphoprotein 1)
- Stk39 (serine/threonine kinase 39)
- Stub1 (STIP1 homology and U-Box containing protein 1)
- Tfcp2l1 (transcription factor CP2-like 1)
- Tgfb1 (transforming growth factor, beta 1)
- Umod (uromodulin)
- Upk2 (uroplakin 2)
- Wnk4 (WNK lysine deficient protein kinase 4)

Gene list: MP_ABNORMAL_URINE_CHLORIDE_ION_LEVEL
any change in the amount of chloride ion in the urine
Exact source: MP:0011458
